FCER1G
Homo sapiens, Harmonizome dataset Pathway Commons Protein-Protein Interactions

Fc fragment of IgE, high affinity I, receptor for; gamma polypeptide. The high affinity IgE receptor is a key molecule involved in allergic reactions. It is a tetramer composed of 1 alpha, 1 beta, and 2 gamma chains. The gamma chains are also subunits of other Fc receptors. [provided by RefSeq, Jul 2008] (NCBI Entrez Gene Database, 2207)

Link: http://www.ncbi.nlm.nih.gov/gene/2207
Set type: interacting protein
Association: protein-protein associations from low-throughput or high-throughput protein-protein interaction data
Measurement: association by data aggregation

Genes (42):
BTK, CBL, CBLB, CLEC4C, FCER1A, FCGR3A, FER, FOS, FYN, GAB2, GP6, GRB2, HCLS1, ITK, JUN, KIR2DL4, KLRG1, LAT, LAT2, LCP2, LYN, NCR1, NFATC2, PIK3CA, PIK3R1,
PLA2G4A, PLCB1, PLCB2, PLCB3, PLCG1, PLCG2, PLD2, PTK2, PTPN11, PTPN6, RAF1, SHC1, SOS1, SPHK1, SYK, UBC, VAV1
